Organism: Gallus gallus
Source: Gene Ontology annotations
Aspect: biological process
Evidence codes: IBA biological aspect of ancestor; IEA electronic annotation

Genes annotated directly (2):
- ABAT (4-aminobutyrate aminotransferase): involved in, IBA
- ALDH5A1 (aldehyde dehydrogenase 5 family member A1): involved in, IEA; IBA

GO term: GABA catabolic process
The chemical reactions and pathways resulting in the breakdown of gamma-aminobutyric acid (GABA).
Identifier: GO:0009450
Synonyms: 4-aminobutanoate catabolic process; 4-aminobutanoate catabolism; 4-aminobutyrate catabolic process; 4-aminobutyrate catabolism; GABA catabolism; gamma-aminobutyric acid breakdown
Parent terms: is a amino acid catabolic process; is a non-proteinogenic amino acid catabolic process
